Organism: Caenorhabditis elegans
Source: GTRD 18.06
Method: at least one ChIP-seq meta-cluster of the factor in the promoter, -1000 to +100 bp from the transcription start site

Bound genes (1531):
F47G3.1, T19C11.1, wrt-6, ZK265.10, pdi-2, R106.6, T01B4.5, inx-1, F41G4.11, C34E7.6, ncam-1, B0495.9, F11D5.13, F49E10.12, C05A9.3, dnj-14, R09A8.2, ucr-2.1, 21ur-15047, F12D9.4, F12D9.t3, K11G12.6, K03A1.4, M02F4.t2, R03E9.8,
C52B9.15, ZC506.1, M79.11, F18H3.1, C31E10.6, C28G1.2, pcyt-2.2, syd-2, C07A12.19, sul-1, vha-1, F28H6.t1, ZK994.t2, F01G12.9, M02D8.3, dpy-22, sto-5, F47G6.t1, F19C6.11, T22B7.10, W06B11.7, ZK662.9, prmn-1, ZK867.7, puf-9,
C03A3.t1, C46C11.5, W04G3.5, F52B10.18, T01B4.7, C41G11.18, F14B8.6, eat-17, daf-3, M03F4.10, taf-11.1, lpr-3, F59D12.11, C49F8.11, C05E11.9, C02F12.t1, F09E5.9, T09B4.5, sup-5, F42D1.8, C36B7.6, T18D3.6, C29F7.2, M03F4.12, F54C9.12,
T14B1.1, rsd-3, C24H10.2, T01B6.5, rga-8, F36H1.17, K03E6.8, F02E8.7, cysl-1, rpr-1, F52B10.22, pigx-1, T03F7.8, dhhc-10, C34H3.19, C31H2.7, sucl-1, F31A3.5, F45E1.8, F02G3.3, C45B2.6, acl-1, F38E9.8, T08G2.6, F19H6.t1,
taf-7.1, epg-7, set-16, F48C5.2, aak-2, F09E10.10, F02D10.11, C40C9.11, W03G11.16, twf-2, col-185, ZK867.10, C02B8.6, F11D5.29, K07A1.t1, Y71H10A.4, gpx-5, wwp-1, mig-15, K10H10.11, C25G6.3, mlt-9, W10G6.1, F57C7.12, C26G2.11,
H28G03.7, rgs-10, swsn-7, F11C1.7, C47D2.5, C47D2.4, F19D8.2, ZC504.15, C55B6.1, T25C12.7, npp-8, unc-58, K09E9.3, R04A9.3, F01E11.12, F52B10.3, F52H2.14, nlp-14, F34H10.7, F26A10.17, C14F11.14, cox-5B, F17E5.2, ceh-40, C41G11.7,
F49H12.3, ZK816.9, F49H12.10, C14E2.11, abl-1, nas-15, ZK816.8, Y102A11A.12, F01G12.t1, C23H4.10, F34H10.4, F16A11.9, madd-3, C17G1.5, ags-3, mir-65, bltp-3B, F46G11.19, F20D1.19, swsn-3, mrp-3, F52H2.1, linc-34, unc-6, F40F4.7,
C18B12.4, T01B4.t1, K09A9.6, atg-16.1, rps-28, C24A3.11, DL2.2, M02F4.11, bra-1, sav-1, T10H10.4, C05A9.8, tre-1, E01H11.t1, D1005.10, cdf-1, cab-1, C41G11.20, ZK813.5, aat-3, F40F11.5, ddr-2, W02H3.t1, R09F10.13, C45B2.19,
W01D2.3, ZK377.7, C16H3.6, bet-2, C40H5.t1, pcrg-1, ptr-4, tnt-2, C09B8.4, aakg-4, dao-4, R11.t3, F26A10.19, T27A10.9, T04F8.14, cyn-8, ZK380.5, chup-1, WBGene00021189, gid-2, spat-3, F11C7.9, K01G5.10, T19C11.3, T18D3.9,
C14F11.17, T27A8.8, F01E11.3, moc-1, vha-15, lido-4, C41G11.14, F52H2.10, F49E7.t1, mrp-5, C30G4.4, mlc-1, F09F9.9, hst-2, C54G7.8, 21ur-14023, F47B7.2, T13H2.9, C42D8.t1, T13C5.6, F56F3.11, his-40, F38G1.t2, fubl-3, K08A8.15,
ftt-2, C25A11.9, F15A2.12, F52B10.8, F46C8.19, B0395.3, mir-392, ZK563.8, ZK563.t1, K02G10.14, F52G3.5, ZK154.t3, F20B6.7, ZK154.6, dpy-23, K09C4.10, C35C5.13, mob-2, Y43F8B.2, C28G1.9, M79.10, F31B12.t1, tag-340, ain-1, F25F6.t1,
F33G12.t1, act-4, K10B3.5, C17C3.23, F12D9.t2, F32A6.8, nucb-1, F55G7.t1, ptr-24, pfn-2, 21ur-14662, lsy-2, nas-39, F55F1.8, H13N06.9, T13H2.7, unc-115, ZC374.2, rtw-5, ncs-4, C09B8.10, F40E10.5, F49E10.17, cebp-1, lron-3,
gob-1, nhr-71, lnp-1, F47A4.7, nhl-2, cka-2, C14F11.31, lin-15B, rgs-7, ptrn-1, C24H10.3, F57C7.7, C04C11.11, lst-2, F40E10.7, itm-2, F55A11.10, ZK678.t2, T07D1.9, C16C2.7, T07F12.2, T01B6.8, F01G12.19, F46C3.6, K04B12.8,
K01A12.t5, C11G10.t1, F11A1.13, T10B10.11, F45B8.9, R160.11, F10D7.5, F28H6.4, F41A4.3, F45B8.17, C06A1.9, M02F4.12, mir-73, mksr-1, F31F7.5, ZK899.t1, C02C6.11, C02B4.3, ZK867.16, anr-49, C25F6.12, C27C12.4, Y7A5A.11, F17H10.1, nhr-35,
ttyh-1, F59D12.7, C04A11.t1, mct-6, H22K11.7, plrg-1, chst-1, F09C8.2, mrps-28, R193.4, F53B1.9, flwr-1, T09B4.21, vab-3, F09E10.6, F43E12.6, C03A3.1, C31H2.5, selt-1.1, K08A8.9, nkb-3, F56F3.10, coel-1, pmpl-1, ZK154.8,
F02D10.12, K01A12.t4, R07B1.17, C16B8.t1, C29F7.t1, tbb-4, his-68, rgs-2, K06A9.3, sax-1, T04C10.7, F22F1.t7, C05G5.7, K03A1.8, nhr-255, C11E4.t1, K02A4.11, C49F5.3, R07E4.3, cest-16, C34E11.9, linc-48, cdk-11.2, pix-1, lin-59,
F08F1.15, famk-1, F43B10.5, mrck-1, T01B6.9, sec-3, R03G8.4, igcm-3, T10B10.t2, C29F7.t2, F31F7.6, inx-2, T21H8.8, asb-2, K09C8.t1, rei-2, F09A5.3, F16B12.4, unc-112, C25F6.20, K02A4.t2, got-2.2, sec-22, F41D9.15, M79.5,
Y37A1B.335, asg-2, C16B8.4, F45B8.11, F42D1.t1, rgs-9, K02E10.4, T24D5.1, F44A6.4, T28B8.1, C45B2.16, F31B12.6, C14F5.11, M02E1.1, C28G1.t1, K02B9.9, C40C9.t1, F08B12.7, C14F11.28, F40F4.10, piki-1, Y48B6A.18, C17G1.11, T22E5.15, cutl-11,
alh-13, K08A8.30, Y40A1A.2, ZC13.11, F01G12.15, hil-7, C30E1.9, T04C10.8, C34E11.20, T22B7.4, B0272.3, nhr-32, F46C8.8, immt-1, C40C9.8, F55A4.12, K08A8.4, zip-2, H22K11.12, plp-2, mom-1, F41D9.t2, R11.3, H06A10.t1, atf-4,
col-176, R09F10.14, C41C4.9, C05C9.8, C54G7.10, C14F5.10, C30E1.t1, M163.t1, C52B9.16, let-4, F09D5.3, F17H10.8, C34H3.5, pgp-14, T06H11.18, skr-21, idhg-1, ekl-5, linc-43, F20D1.3, T18D3.t1, ZK678.11, T03F7.14, nkat-3, Y37A1B.337,
C33A11.2, ZK678.t1, R144.16, F59C12.11, F43E12.4, C02C6.8, C02B4.t2, nipi-3, F11D5.35, scd-1, C03A3.2, F19D8.10, C42D8.14, R04E5.9, C40C9.7, rab-14, C34H3.12, F28C10.3, F33C8.9, F32A6.t1, F46H5.4, sir-2.2, rabr-1, Y7A5A.t1, rpl-35,
ZK380.t2, ceh-89, WBGene00007636, C52B9.4, R11B5.4, abu-12, Y95B8A.6, F43C9.t1, W06B11.9, T07F12.8, C14F11.t1, linc-78, F48E3.11, B0563.6, F40F11.6, K02E10.6, acl-5, F14B8.t1, E03E2.t1, F54E4.9, rund-1, fld-1, C54D1.9, C34H3.17, C53B7.11,
C04C11.16, F26E4.16, F13C5.1, F44E7.4, F55G7.3, sma-5, F59C12.t3, W03C9.9, myrf-2, 21ur-15146, C15H9.9, T04G9.4, memb-1, pccb-1, F25F6.4, pek-1, C53C7.5, C36E6.2, let-7, yap-1, cnnm-2, C18A11.t2, hsp-25, C40C9.6, mlcd-1,
Y102A11A.16, atx-2, K04B12.2, tag-52, pde-6, ZK154.t4, trpp-9, K10H10.14, K05B2.2, F47B7.16, K11E4.t2, K07A1.19, K09A11.1, npp-18, C16B8.t3, idh-2, ccdc-47, F58A3.6, C01C4.5, F52D2.6, Y49A10A.2, meg-3, F28B4.8, T01B4.3, nhr-25,
F46H6.12, F54C9.14, C53B7.8, F16F9.12, M60.6, F16H9.4, C17G1.9, F52H2.11, F25F6.t2, F16B12.6, W03G11.t1, Y34B4A.15, alg-5, F17A2.13, mtcu-2, mir-229, sre-1, F22F1.t6, T27A8.2, lbp-1, T28B4.14, F46G11.t1, T06H11.t2, sls-2.2, M79.15,
F59F3.10, M163.1, K02A4.9, ZK402.1, C44C1.1, R04A9.7, mans-3, vhl-1, attf-5, Y102A11A.9, C03F11.t1, fah-1, W01C8.13, C14F11.15, his-62, C04B4.2, gly-13, ZK899.9, C36E6.11, C49F5.12, Y34B4A.2, sym-3, nra-3, K02G10.9, F39C12.1,
hid-1, F41D9.t3, ZK678.t5, ergi-3, tap-1, C25A11.2, M02F4.t1, ucr-2.2, drr-2, ZK154.4, Y46E12BL.8, C25F6.11, F54E4.3, F55D10.4, ins-39, C04C11.5, F56E3.16, F42E11.6, F57G12.6, T26C11.10, C16E9.29, D1005.4, hmg-1.1, F56F10.7, set-30,
F42D1.11, cTel55X.1, F57C7.9, T14F9.t1, eef-1A.2, ztf-13, F55G7.5, ajm-1, gmap-1, Y22D7AL.10, lpr-4, K02A4.t1, col-183, C03H12.1, F13D11.9, C02B4.8, F46H5.9, C17C3.22, R08E3.6, Y102A11A.13, chtl-1, C34F6.15, meg-4, F16F9.4, H03A11.10,
cnnm-3, F20D1.15, R04A9.t1, T24D5.11, T28B4.t1, ceh-31, C03B1.7, B0310.1, R02E12.11, vps-45, mir-51, H13N06.10, C11E4.16, F47C8.7, his-5, F12D9.3, F47G3.3, F47E1.8, M79.8, glit-1, C25F6.26, mir-52, Y34B4A.7, F22A3.10, bcat-1,
C23F12.4, zfp-3, hlb-1, F02C12.1, mir-264, F40F9.14, wdr-83, F08G12.1, zfp-1, ser-2, 21ur-14806, T26C11.4, slcf-1, Y23H5B.7, WBGene00007069, lgc-47, his-67, T22B7.15, tmem-218, F31F6.9, C47E8.11, dhs-25, F42D1.7, M03F4.13, C41A3.8,
21ur-15445, F02D10.10, F19C6.9, K02B9.6, trap-2, F12D9.t6, F15G9.5, nrde-3, Y23H5B.10, mir-62, frm-3, ZK899.1, F11D5.8, rbc-1, C14F5.9, ife-2, F28B4.4, F12D9.7, peb-1, K09C8.11, C01B10.48, E04F6.6, C26B9.1, E01G6.11, F32A6.12,
H40L08.1, ndrr-2, serp-1.1, tag-278, F46C8.10, C27C12.1, F26E4.14, tsp-21, tasp-1, F02D10.t2, T27A10.6, miz-1, twk-17, linc-33, C54H2.10, C04C11.20, T28B11.4, sel-7, F28H6.t5, M79.14, F22F1.6, Y7A5A.2, C34F6.5, ceh-30, 21ur-13424,
D2021.6, F56E3.17, WBGene00018570, F43E12.3, alg-1, C35C5.10, ugt-57, F22H10.5, C14A11.9, bus-8B, F47F2.8, csq-1, K06G5.6, F43C9.2, C48C5.t2, C55B6.6, C04C11.8, F53B3.5, F41D9.t1, C35B8.3, C02D4.10, F46F2.10, F12D9.t1, F47G3.8, Y105C5A.1272,
T03G6.6, 21ur-15048, akt-2, C52G5.6, hst-3.2, H06A10.3, acs-17, K02A4.4, F26A10.20, T04F8.2, T14F9.21, sqv-3, C43H6.6, rbg-1, sym-1, T19F4.6, F55G7.t2, ZK470.2, C54D2.14, 21ur-15005, F46C8.15, pqn-18, stau-1, ZK867.18, K03C7.5,
T14G8.3, C44C10.11, calu-1, T06F4.20, T04G9.6, F59F5.7, F46C8.11, F45E1.5, rps-3A, F16B12.1, F46F6.6, T23E7.9, his-24, din-1, ccd-5, ifet-1, pkhm-2, C40H5.13, T23F2.11, cutl-21, nnt-1, ipla-2, C16H3.t1, dhs-8, nck-1,
lgc-11, C25F6.15, F11C1.12, D1009.t1, C25F6.10, dnj-7, C04E7.t1, htt-1, gfi-3, F52D10.7, F55G7.6, cpf-2, C46C11.4, C41G11.15, F59F5.10, Y102A11A.15, W04G3.14, C44E12.8, ref-2, F47E1.13, mrp-2, K09E9.4, R07E3.4, hst-6, C53C7.t1,
F40B5.2, C16B8.9, Y71H10A.3, mam-6, mlc-2, crn-4, znf-207, F13D11.4, linc-22, K04C1.3, C14F11.26, F02C12.10, mir-66, C14A11.5, R12E2.18, Y59E1B.t2, asns-2, K02B9.10, T06F4.8, iff-2, F48F7.6, sms-2, F31B12.3, R11B5.6, C14F11.29,
dlg-1, C52G5.t1, phf-34, F12D9.10, F55A11.11, C35C5.8, T06H11.17, suca-1, F47E1.16, C34H3.15, B0403.12, F54G2.3, F26D11.16, F46C3.7, T22B7.7, F35A5.8, rrc-1, T10B10.4, F46H6.8, R11.t1, F52E10.8, W01H2.11, C48C5.t3, C49F5.6, F56F10.8,
C41C4.15, C03A3.7, T24D8.11, C33G3.6, F52B10.17, wdr-5.2, Y46E12BL.7, pcdr-1, F53B3.3, F46F2.12, F47C8.2, H35N09.2, tag-275, F19C6.2, atf-6, B0523.6, acs-22, F02C12.3, T08G2.5, sto-4, 21ur-14519, C18B2.4, acl-12, R04D3.t3, C34F6.9,
ZC13.1, C37A2.t1, sdha-1, C14A11.2, F17E5.4, clc-2, R01H5.t1, W01C8.5, R07B1.20, tatn-1, adm-4, F59D12.13, C41C4.11, rte-1, ecps-1, mab-7, dhhc-9, nhr-40, C51F7.4, F46H5.3, F47B10.8, R01H5.2, F11D5.1, F47B7.12, zipt-7.2,
F39D8.3, pgp-6, hpk-1, ift-81, F47E1.t1, klp-13, F15G9.8, sur-7, ndua-2, fkh-2, cest-26, C07B5.8, R10E11.10, F35B3.9, T22B7.9, F48E3.t1, F17H10.t1, T08A9.15, mboa-7, F22F1.9, linc-54, K07E3.2, pag-3, eat-16, mdl-1,
obr-3, C05C9.5, taf-3, vha-12, R193.5, dyf-11, Y105C5A.1268, T18D3.1, nhr-48, sec-16A.2, apa-2, T14F9.13, aqp-9, daf-19, R04E5.8, F47C8.4, C23H4.11, acr-12, Y7A5A.14, R03G5.6, F23C11.2, K02A6.3, W09B12.2, hrg-1, K07E3.1,
cdk-4, C01C4.3, F46C8.12, K09E3.7, Y67D11A.4, W01C9.6, his-71, C11H1.7, C24A3.10, W01D2.9, K08A8.5, C03A3.8, F57B10.17, F40F11.3, F41G4.10, nfya-1, mir-239.1, F47F2.1, F43B10.1, F22A3.16, C06G1.t1, K08H2.4, dad-1, F54E4.14, F26F4.14,
F20D1.14, T28B11.22, F55A11.13, C53C11.1, C11E4.9, F54B11.5, K12H4.5, ivns-1, R11.t2, C03H12.2, T22B7.16, mir-251, spe-48, T03G6.5, C02B4.13, clec-266, gcc-1, F01E11.8, T21H8.11, ZC504.11, apm-3, glr-6, dhs-27, 21ur-12945, C16B8.t2,
ergi-1, mir-49, F53B1.2, C14H10.3, ent-2, lam-2, C26B9.3, T24D8.10, C53C7.t2, W02H3.1, tos-1, F52D10.12, sid-5, C41G11.16, C02C6.6, F49E10.24, sor-3, T23F2.3, F52D2.12, T27A10.11, C35B8.6, rncs-1, Y37A1B.333, T02E1.9, tag-123,
spcs-3, C07D8.6, smcl-1, F52D10.8, dip-2, T20F7.1, C02D4.t1, ZK20.8, F12D9.18, T04F8.7, F19G12.14, F02C12.9, F15G9.t2, uncp-18, ife-4, F42D1.5, C49F8.10, jkk-1, C48C5.t1, C02C6.5, ZC449.t1, tsp-16, git-1, idhb-1, oga-1,
C33G3.t2, T14F9.12, F54E4.11, R11B5.2, B0403.13, F57C7.14, F28H6.6, eor-2, F47B7.10, F11A1.14, C09B7.2, gly-12, F57G12.1, F56F10.2, sto-1, F26A10.10, 21ur-13356, cal-5, R02E12.t1, Y102A11A.14, F45B8.15, F59C12.9, C23H4.6, his-6, F48F7.5,
H08J11.6, F52H2.13, ZC449.10, mir-64, Y70D2A.4, H18N23.2, pdi-6, F28H6.7, nspc-20, coh-1, F42F12.14, W05H9.4, dnj-29, F46H5.2, F47E1.2, hsp-3, C18A11.13, M163.17, mdt-1.2, F57C7.8, sre-23, D2021.5, pqn-11, K02E10.5, metl-9,
F08G12.3, F33C8.6, tbc-1, T09B9.4, C16B8.3, F12D9.t4, ncr-1, C06G1.7, tts-1, col-44, aps-2, C14F11.32, mes-1, F13C5.2, C51F7.3, linc-103, nlf-1, C41G11.6, znf-474, F47B7.11, H28G03.2, C07A4.4, T14G12.8, sdc-1, C29F7.3,
T23F2.10, lgl-1, 21ur-14151, T01C8.2, mir-47, vang-1, Y71H9A.9, DL2.1, 21ur-10341, usp-4, T01B6.6, asp-4, mbk-1, fbxb-58, F08C6.12, ZK994.7, F55G7.1, snrp-40.1, ZC373.5, mir-90, Y40A1A.1, mtm-5, F52D2.7, rab-6.2, F22F1.3,
F09D5.8, T07H6.t2, C34F6.18, wshc-2, C33D12.13, 21ur-12946, R106.8, T24D8.14, C11E4.8, C17G1.13, F40E10.14, F52H2.12, M03B6.4, F09E10.14, adm-2, cdc-48.1, hmp-1, tmbi-4, W06B11.8, B0302.4, sdc-2, F53B3.10, R08E3.3, F46H6.7, C11E4.6,
rpl-3, mrpr-1, unc-7, dyn-1, F47C8.8, ZK402.2, sls-2.4, mir-74, C48C5.6, AH9.7, tag-294, drap-1, T22B2.9, F14F3.5, D1009.7, Y7A5A.13, blos-8, C25B8.9, hsp-60, F52H2.t2, srdf-2.2, C43C3.8, mir-800, F59C12.10, mct-4,
ppk-3, mig-38, mocs-1, F59C12.4, F02E8.10, igcm-4, unc-84, W05H9.3, C09D8.11, ZK867.14, pab-2, F53B3.12, F56C3.t1, F13D11.7, ZK867.19, Y37A1B.332, sdn-1, srpr-2.2, pat-9, C34E7.5, T10B10.t1, F19G12.12, F42F12.t1, lsd-1, ZK154.5,
21ur-14233, C06G1.13, F33C8.7, F02E8.12, sox-2, F11A1.t2, B0563.16, K09E9.9, dhhc-1, R09A8.6, rpl-11.2, F55D10.7, unc-18, C41A3.4, C33G3.4, syx-2, paf-2, K08B5.7, AH9.6, T26C11.t1, Y37A1B.336, F47B10.12, nhx-5, sru-48, F15G9.t1,
ZK816.3, F11D5.33, pqn-39, F31F6.13, cbp-1, F33C8.5, F20D1.13, 21ur-14097, sem-5, lev-9, F41F3.8, W03G11.4, Y41G9A.13, C26G2.4, hsp-2, F08F1.20, ile-2, C14H10.5, F47A4.t1, C02B4.t1, C16H3.3, hil-3, K06A9.2, F45E1.12, F13D11.13,
uggt-1, tsp-17, F59F5.9, T14F9.14, mir-239.2, F47B10.11, T24B8.22, T23E7.2, Y43F8C.22, C11G10.3, gap-2, sym-4, F25F6.3, R07E4.5, C02C6.13, F48B9.8, K09A11.t1, F52B10.9, ZK662.5, Y48B6A.23, F35H12.1, plpp-1.3, R04D3.t2, R160.3, dgk-2,
mup-2, C33G3.12, epn-1, T03G6.t1, K04C1.2, K01A12.9, rme-6, T23C6.4, C05A9.11, H03A11.9, 21ur-15024, C06G1.8, Y59E1B.5, rme-4, H28G03.8, pifk-1B, F08G12.5, K09F5.12, H03A11.5, mgrn-1, asna-2, lido-3, C06E2.11, snx-17, C07A12.9,
C02D4.8, F54E4.17, C24A3.2, scc-2, ZK563.10, lmp-1, C53B7.10, T14F9.15, AH9.3, C31E10.5, F13D12.11, his-38, C49F5.9, F28H6.9, T22B7.14, ZK20.9, F43B10.4, spr-3, F46G11.t2, C44H4.11, M79.2, snx-1, C53C11.7, C54G7.14, Y65B4BR.10,
egl-13, F39H12.5, F52B10.19, fbxa-141, sec-15, C05A9.4, C11E4.13, kin-20, F13D11.14, 21ur-14419, C08B11.13, K02A4.3, F40E10.11, nas-10, C05A9.5, F02D10.14, linc-118, K01A12.t2, mek-1, C31H2.13, F54B11.9, Y41D4B.4, T14G11.1, rig-3, set-6,
C29F7.t3, kin-29, C15C7.12, W05H7.1, F11D5.10, C02D4.9, C45B2.9, K08B5.2, egg-5, K04G11.8, T22E5.13, C18B12.9, T23F2.8, F17H10.4, T13G4.4, his-61, nhr-1, C18A11.t1, C34F6.7, C17H11.2, C34D10.1, gln-1, inx-3, hyl-2, C14F11.22,
C02D4.12, T04G9.9, cgef-1, ZK377.13, rgs-6, tbc-11, nspc-17, bar-1, F09B12.5, F13E6.1, F43C9.5, H03A11.4, F11C1.1, sel-12, T10B10.14, utx-1, M163.19, jmjd-3.3, spgt-1, F44E7.17, F35B3.8, ubc-3, K11E4.t3, dhhc-14, F39C12.8,
ears-2, grk-1, ZK792.10, ceh-39, ZK899.5, C25B8.8

Factor: dpy-28 (Condensin complex subunit 1)
